Organism: Homo sapiens
Source: Enrichr library Rare Diseases AutoRIF Gene Lists
Set type: genes associated with a disease
Resource: https://amp.pharm.mssm.edu/geneshot/

Genes (92):
ACR, ADAMTS5, AKT1, ALB, ALPL, ANKH, ARC, BAD, BCR, BID, C2, C3, C5, C6, C7, CA2, CASP1, CASR, CAST, CCK, CCL2, CD14, CD274, CHUK, CIC,
CILP, CLC, CLCNKB, COL1A2, COL2A1, CRP, CTNS, CYP24A1, EFS, EGF, ELK1, EMD, ENPP1, ENPP3, FGF2, GAN, GLA, HFE, HGD, HLA-A, HLA-B, HP, HPN, IKBKB, IKBKE,
IRAK2, KCNN4, LBP, LEMD3, MAL, MARCO, MGP, MMP13, MOS, MYD88, NGF, NLRP3, OSM, PDF, PIP, POLE, POMC, POU1F1, PTH, RAC1, RAN, RHO, RSPO4, RUNX2, SLC12A3,
SLC29A1, SP1, SST, TF, TFR2, TGFB1, TLR2, TNF, TNFRSF11A, TNFSF11, TRAF6, TRPA1, TRPM8, TRPV1, TRPV3, TRPV4, VIT

Set: Chondrocalcinosis 1
